# cerebellar ataxia, impaired intellectual development, and dysequilibrium syndrome 1

Organism: Drosophila melanogaster
Source: Alliance of Genome Resources disease annotations
Evidence codes: IEA electronic annotation

A cerebellar ataxia, impaired intellectual development, and dysequilibrium syndrome that has material basis in homozygous or compound heterozygous mutation in the VLDLR gene, which encodes the very low density lipoprotein receptor, on chromosome 9p24.2.

Associated genes (2):
- LpR2 (Lipophorin receptor 2): implicated via orthology, IEA based on VLDLR (Hsa)
- LpR1 (Lipophorin receptor 1): implicated via orthology, IEA based on VLDLR (Hsa)

Identifier: DOID:0070556
Synonyms: CAMRQ1; CAMRQ syndrome 1; cerebellar ataxia and mental retardation with or without quadrupedal locomotion 1; CEREBELLAR ATAXIA, INTELLECTUAL DISABILITY, AND DYSEQUILIBRIUM SYNDROME 1; cerebellar ataxia, mental retardation, and disequilibrium syndrome 1; cerebellar ataxia, mental retardation, and dysequilibrium syndrome 1
Parent terms: is a cerebellar ataxia, impaired intellectual development, and dysequilibrium syndrome
